positive regulation of hippo signaling
Homo sapiens, Harmonizome dataset GO Biological Process Annotations 2025

Any process that activates or increases the frequency, rate or extent of hippo signaling. (Gene Ontology, GO_0035332)

Link: http://amigo.geneontology.org/amigo/term/GO:0035332
Set type: biological process
Association: gene-biological process associations from curated gene annotations
Measurement: association by literature curation

Genes (15):
SCHIP1, STK4, ARRDC3, CORO7-PAM16, FRMD6, FRMD1, AARS1, SOX11, DLG5, STK24, TIAL1, YWHAE, IQCJ-SCHIP1, PRP4K, MAP4K4
